# histone acetyltransferase activity (GO:0004402)

Organism: Caenorhabditis elegans
Source: WormEnrichr library GO Molecular Function 2018
Set type: genes annotated to a Gene Ontology molecular function

Genes (17):
taf-1 mys-1 taf-9 cbp-1 lsy-12 dpff-1 mys-2 hat-1 ada-2 mys-4 taf-12 F30F8.10 phf-10 sumv-2 elpc-4 Y38A10A.7 epc-1
